Organism: Drosophila melanogaster
Source: Gene Ontology annotations
Aspect: molecular function
Evidence codes: IEA electronic annotation; ISS sequence or structural similarity

Genes annotated directly (4):
- Argk2: enables, ISS; IEA
- Argk1: enables, IEA; ISS
- CG30274 (uncharacterized protein): enables, IEA; ISS
- CG4546 (uncharacterized protein): enables, ISS; IEA

GO term: arginine kinase activity
Catalysis of the reaction: L-arginine + ATP = N(omega)-phospho-L-arginine + ADP + 2 H+.
Identifier: GO:0004054
Parent terms: is a phosphotransferase activity, nitrogenous group as acceptor; is a amino acid kinase activity
